# KEGG_MEDICUS_PATHOGEN_HCMV_US28_TO_GNA12_13_RHO_SIGNALING_PATHWAY

Organism: Homo sapiens
Source: MSigDB 2026.2.Hs, KEGG MEDICUS pathways

Pathway Definition from KEGG: (CCL2/3/4/5,CX3CL1) -> US28 -> GNA12/13. HCMV US28 to GNA12/13-Rho signaling pathway. Pathway ID: N00406. Pathway type: Pathogen. Pathway class: nt06533 Chemokine signaling.

Members (7):
CCL2, CCL3, CCL4, CCL5, CX3CL1, GNA12, GNA13

Exact source: N00406
